Organism: Homo sapiens
Source: ChEA3 tissue library, liver
Content: genes co-expressed with the factor in samples of this tissue

Co-expressed genes (300):
MAP1B, BNC1, CDH11, VPS35L, GLI3, GXYLT2, HEG1, PDGFRA, ZFPM2, PDPN, BOC, SRPX, PRKD1, DDR2, CAND2, ARHGEF10, ACTG1, VAMP3, ADAMTS9, TSHZ3, VGLL4, RUNX1T1, IFI16, PTGIS, VIM,
EDNRA, ITGA8, ROR1, NDN, PLK2, MARVELD1, AP2M1, GPX8, WT1, HS3ST2, DOK5, SMTNL2, OSR1, IGSF10, GPR143, CADM3, RPS6KA2, TAFA3, HSPB7, RSPO1, CNN2, LRRC75A, PARVA, ARMC9, LRFN5,
RP11-686D22.7, MRAS, CCNI, TUBA1A, ADAM33, TBC1D1, WNT4, SERPINH1, FKBP14, ARHGAP28, FBLN2, FZD1, KCTD10, PYGO1, LAYN, CLIC4, TATDN2P3, ARMCX2, PLAAT5, EFEMP2, WARS1, CTSB, PAPPA, DOCK11, CTD-2015H6.2,
SULF2, PAPLN, DZIP1, NCS1, MSRB3, SNTB2, SGCG, CMTM3, ADAMTS2, NID2, KIRREL1, ANK3, PPP4R1, CPXM1, CDCA7L, GLT8D2, GLG1, PDGFD, CLDN11, ZNF827, KCTD8, GPR176, DCLK1, KLHL4, PRDM6,
ST3GAL5, TPBG, NUDT11, PCDHGB7, CYBRD1, EVC2, DYNC2H1, PCDH18, MEST, NSG1, SH3GLB1, NAP1L4, AFAP1, NRP2, ALOX15, MPZL1, RAB34, SH3PXD2B, CRTAP, NDRG4, TCEAL7, EPHA4, LMO4, KCND2, GPNMB,
MAGEL2, DIP2C, SLC35B4, EFNB3, SOD2P1, PRICKLE1, NXN, RNF41, EFEMP1, RPL21P133, PFN2, DNAJC18, SVEP1, ARID5B, PAMR1, PRDM4, UAP1L1, EGFL6, PTPN1, COLEC12, MXRA7, ZMIZ1, COL8A1, MORF4L1, MAP3K12,
DES, WLS, SPARC, CFAP184, EPHB2, FAP, RRAGC, PRNP, PCDHGA12, COL5A2, TP53BP1, PDE1A, TWSG1, FKBP9, ALDH1L2, C7, SYNC, BCAT1, GLI2, RAB7B, HTR7P1, EXOC1, PCDH17, SEPTIN2, B3GNT9,
DCN, TCF12, DRAM1, TMEM237, MB21D2, JCAD, PXDN, GNS, FSTL1, GALNT9, MAPKAP1, C8orf48, SARS1, IFNE, PTPN14, TNFRSF1A, FZD6, HDLBP, ABR, RNPS1, CNPY4, ADGRL3, RFLNA, VLDLR, SNRPCP17,
ZMAT3, GPR161, TENM3, MYO5A, SHC3, DNAAF9, EXOC6B, RGL1, PRKD3, FJX1, PKHD1L1, DPYSL3, PKD2, ADGRA2, ADAMTS1, ZMYM4, SLIT3, H2BW2, KCNG1, MMP16, MEIS3, SLC45A1, ITGB5, SOCS5, ADAM9,
TWIST2, ADAMTS15, CKAP4, RP11-1053O12.1, MKNK2, EDIL3, NEO1, RAB23, RPL36AP40, SLFN12, HRH1, EHD2, MAML2, C14orf132, CCDC184, TSPYL5, TNPO1, ROR2, RP11-115L11.1, LPAR1, P3H3, BEND6, FRMD6, RTL6, TTLL1,
OR11I1P, SH3RF3, RBMS2, RP11-382A20.3, DIRAS1, DEGS1, ZNF286A, NAV1, VPS35, ATP6V1H, LGI2, SGCD, SCRN1, RECK, SMURF2, P3H1, NRK, COL1A2, HTRA1, S1PR3, RBFOX2, PAFAH1B1, NIPAL3, LCMT1, SLIT2,
ARSI, ARL10, CAVIN1, LAMC1, RP11-428I12.1, PCDHGA11, SACS, NTNG1, COPB1, PRSS35, POLR3D, CLIP3, ATG7, COL11A1, KLHL9, RBPJ, TMSB15B, SAMTOR, ARMCX1, CNTNAP1, GPR63, ALDH1A3, CCT2, SUFU, ARSJ

Transcription factor: BNC2 (basonuclin zinc finger protein 2)
